# MP_ABNORMAL_HEART_ECHOCARDIOGRAPHY_FEATURE

Organism: Mus musculus
Source: MSigDB 2026.2.Mm, Mammalian Phenotype Ontology

any anomaly in echocardiographic representation of systolic and diastolic function, ventricular compliance, valvular function, or interventricular septum features

Members (58):
- Myh6 (myosin, heavy polypeptide 6, cardiac muscle, alpha)
- Pkn1 (protein kinase N1)
- Bcl2l13 (BCL2 like 13)
- Mrgprd (MAS-related GPR, member D)
- Dsp (desmoplakin)
- Abcc9 (ATP-binding cassette, sub-family C member 9)
- Csrp3 (cysteine and glycine-rich protein 3)
- Adamtsl2 (ADAMTS-like 2)
- Zfpm2 (zinc finger protein, multitype 2)
- Scn5a (sodium channel, voltage-gated, type V, alpha)
- Rpl3l (ribosomal protein L3-like)
- Kansl1 (KAT8 regulatory NSL complex subunit 1)
- Bag5 (BCL2-associated athanogene 5)
- Lemd2 (LEM domain containing 2)
- Uvrag (UV radiation resistance associated gene)
- Ecsit (ECSIT signalling integrator)
- Rbm20 (RNA binding motif protein 20)
- Nebl (nebulette)
- Ryr2 (ryanodine receptor 2, cardiac)
- Platr4 (pluripotency associated transcript 4)
- Ctsl (cathepsin L)
- Dsg2 (desmoglein 2)
- Asxl3 (ASXL transcriptional regulator 3)
- 3425401B19Rik (RIKEN cDNA 3425401B19 gene)
- Chd4 (chromodomain helicase DNA binding protein 4)
- Lztr1 (leucine-zipper-like transcriptional regulator, 1)
- Tecrl (trans-2,3-enoyl-CoA reductase-like)
- Ppp3r1 (protein phosphatase 3, regulatory subunit B, alpha isoform (calcineurin B, type I))
- Galnt1 (polypeptide N-acetylgalactosaminyltransferase 1)
- Ddr2 (discoidin domain receptor family, member 2)
- Cldn12 (claudin 12)
- Synm (synemin, intermediate filament protein)
- Dmd (dystrophin, muscular dystrophy)
- Erp44 (endoplasmic reticulum protein 44)
- Lmna (lamin A)
- Rbpj (recombination signal binding protein for immunoglobulin kappa J region)
- Tnnt2 (troponin T2, cardiac)
- Jup (junction plakoglobin)
- Tatdn1 (TatD DNase domain containing 1)
- Nexn (nexilin)
- Ppp1r13l (protein phosphatase 1, regulatory subunit 13 like)
- Atp13a3 (ATPase type 13A3)
- Rit1 (Ras-like without CAAX 1)
- Stk39 (serine/threonine kinase 39)
- Mypn (myopalladin)
- Mybpc3 (myosin binding protein C, cardiac)
- Rangrf (RAN guanine nucleotide release factor)
- Kcnj8 (potassium inwardly-rectifying channel, subfamily J, member 8)
- Smarcd3 (SWI/SNF related BAF chromatin remodeling complex subunit D3)
- Chchd10 (coiled-coil-helix-coiled-coil-helix domain containing 10)
- Gabarapl1 (GABA type A receptor associated protein like 1)
- Tnnc1 (troponin C, cardiac/slow skeletal)
- Emd (emerin)
- Ace2 (angiotensin converting enzyme 2)
- Pde1a (phosphodiesterase 1A, calmodulin-dependent)
- Ank2 (ankyrin 2, brain)
- Hrc (histidine rich calcium binding protein)
- Hadha (hydroxyacyl-CoA dehydrogenase trifunctional multienzyme complex subunit alpha)

Exact source: MP:0011925
